# ku70

Organism: Homo sapiens
Source: Harmonizome dataset GeneRIF Biological Term Annotations
Set type: biological term
Association: gene-biological term associations from literature-supported statements describing functions of genes
Measurement: association by literature curation

Genes (37):
- HDAC6 (histone deacetylase 6)
- BAX (BCL2 associated X, apoptosis regulator)
- RAD51 (RAD51 recombinase)
- CFLAR (CASP8 and FADD like apoptosis regulator)
- LAMA2 (laminin subunit alpha 2)
- EP300 (EP300 lysine acetyltransferase)
- MANF (mesencephalic astrocyte derived neurotrophic factor)
- XRCC5 (X-ray repair cross complementing 5)
- GZMA (granzyme A)
- PIK3CG (phosphatidylinositol-4,5-bisphosphate 3-kinase catalytic subunit gamma)
- ELF3 (E74 like ETS transcription factor 3)
- IFNL1 (interferon lambda 1)
- ETS1 (ETS proto-oncogene 1, transcription factor)
- CREBBP (CREB binding lysine acetyltransferase)
- PARP1 (poly(ADP-ribose) polymerase 1)
- TNFRSF10B (TNF receptor superfamily member 10b)
- MGST1 (microsomal glutathione S-transferase 1)
- ERBB2 (erb-b2 receptor tyrosine kinase 2)
- PTGS2 (prostaglandin-endoperoxide synthase 2)
- SIRT1 (sirtuin 1)
- TNFSF10 (TNF superfamily member 10)
- NTRK1 (neurotrophic receptor tyrosine kinase 1)
- CDK9 (cyclin dependent kinase 9)
- CLU (clusterin)
- FANCD2 (FA complementation group D2)
- CCNE1 (cyclin E1)
- FANCC (FA complementation group C)
- PRKDC (protein kinase, DNA-activated, catalytic subunit)
- MRE11 (MRE11 double strand break repair nuclease)
- XRCC6P2 (X-ray repair cross complementing 6 pseudogene 2)
- DEAF1 (DEAF1 transcription factor)
- TP53 (tumor protein p53)
- FOXO4 (forkhead box O4)
- XRCC6 (X-ray repair cross complementing 6)
- CAV1 (caveolin 1)
- SET (SET nuclear proto-oncogene)
- BIK (BCL2 interacting killer)
